Gene list: structural constituent of muscle
Species: Homo sapiens
Database: Harmonizome dataset GO Molecular Function Annotations 2015
Description: The action of a molecule that contributes to the structural integrity of a muscle fiber. (Gene Ontology, GO_0008307)
Link: http://amigo.geneontology.org/amigo/term/GO:0008307
Set type: molecular function

Genes (41):
ACTN2, ACTN3, ANKRD2, ASPH, CAPN3, CSRP3, DAG1, DMD, JPH1, KRT19, MYBPC1, MYBPC2, MYBPC3, MYBPH, MYH11, MYH8, MYL1, MYL11, MYL2, MYL3, MYL5, MYL6, MYL6B, MYL9, MYOM1,
MYOM2, MYOT, NEB, NEBL, NEXN, OBSCN, PDLIM3, PLEC, SMTN, SORBS2, SYNM, TCAP, TPM1, TPM2, TPM4, TTN
